microRNA: gga-miR-12268-5p
Species: Gallus gallus
Database: miRDB v6.0
Method: targets predicted by MirTarget, scored from 50 to 100; a score above 80 is most likely real

Predicted targets, score 80 to 90 (1):
FRMD4A
